# tRNA 2'-phosphotransferase activity

Organism: Candida tropicalis MYA-3404
Source: Gene Ontology annotations
Aspect: molecular function
Evidence codes: IEA electronic annotation

Catalysis of the reaction: 2'-phospho-[ligated tRNA] + NAD+ = mature tRNA + ADP ribose 1'',2''-phosphate + nicotinamide + H2O. This reaction is the transfer of the splice junction 2-phosphate from ligated tRNA to NAD+ to produce ADP-ribose 1'-2' cyclic phosphate.

Genes annotated directly (1):
- TPT1 (tRNA 2'-phosphotransferase): enables, IEA

Identifier: GO:0000215
Parent terms: is a phosphotransferase activity, alcohol group as acceptor; is a catalytic activity, acting on a tRNA
